Disease: opioid abuse
Species: Mus musculus
Database: Alliance of Genome Resources disease annotations
Description: A substance abuse that involves the recurring use of opioid drugs despite negative consequences.
Identifier: DOID:11206
Synonyms: opioid use disorder; OUD
Parent terms: is a substance abuse
Evidence codes: IEA electronic annotation

Associated genes (23):
- Ncam1 (neural cell adhesion molecule 1): implicated via orthology, IEA based on Ncam1 (Rno)
- Oprk1 (opioid receptor, kappa 1): marker via orthology, IEA based on OPRK1 (Hsa) | implicated via orthology, IEA based on OPRK1 (Hsa)
- Nr3c1 (nuclear receptor subfamily 3, group C, member 1): implicated via orthology, IEA based on Nr3c1 (Rno)
- Rgs10 (regulator of G-protein signalling 10): marker via orthology, IEA based on Rgs10 (Rno)
- Slc1a2 (solute carrier family 1 (glial high affinity glutamate transporter), member 2): implicated via orthology, IEA based on Slc1a2 (Rno)
- Pdyn (prodynorphin): marker via orthology, IEA based on PDYN (Hsa), Pdyn (Rno)
- Avp (arginine vasopressin): implicated via orthology, IEA based on AVP (Hsa)
- Galr1 (galanin receptor 1): implicated via orthology, IEA based on GALR1 (Hsa)
- Rgs4 (regulator of G-protein signaling 4): marker via orthology, IEA based on Rgs4 (Rno)
- Pnoc (prepronociceptin): marker via orthology, IEA based on Pnoc (Rno)
- Drd4 (dopamine receptor D4): implicated via orthology, IEA based on DRD4 (Hsa)
- Creb1 (cAMP responsive element binding protein 1): marker via orthology, IEA based on Creb1 (Rno)
- Grin2b (glutamate receptor, ionotropic, NMDA2B (epsilon 2)): marker via orthology, IEA based on GRIN2B (Hsa)
- Oprd1 (opioid receptor, delta 1): implicated via orthology, IEA based on OPRD1 (Hsa)
- Oprm1 (opioid receptor, mu 1): implicated via orthology, IEA based on OPRM1 (Hsa)
- Grin2a (glutamate receptor, ionotropic, NMDA2A (epsilon 1)): marker via orthology, IEA based on GRIN2A (Hsa)
- Nr3c2 (nuclear receptor subfamily 3, group C, member 2): implicated via orthology, IEA based on NR3C2 (Hsa)
- Ankk1 (ankyrin repeat and kinase domain containing 1): implicated via orthology, IEA based on ANKK1 (Hsa)
- Slc7a11 (solute carrier family 7 (cationic amino acid transporter, y+ system), member 11): marker via orthology, IEA based on Slc7a11 (Rno)
- Crhbp (corticotropin releasing hormone binding protein): implicated via orthology, IEA based on CRHBP (Hsa)
- Grin1 (glutamate receptor, ionotropic, NMDA1 (zeta 1)): marker via orthology, IEA based on GRIN1 (Hsa)
- Fosb (Fos B proto-oncogene, AP-1 transcription factor subunit): marker via orthology, IEA based on Fosb (Rno)
- Rgs2 (regulator of G-protein signaling 2): marker via orthology, IEA based on Rgs2 (Rno)
